Organism: Homo sapiens
Source: Enrichr library PFOCR Pathways 2023
Set type: genes read from a pathway figure of a published paper
Resource: https://pfocr.wikipathways.org/

Genes (16):
ACO2, CS, DLD, DLST, FH, FLNB, HADH, IDH3B, MDH2, OGDH, SDHA, SDHB, SDHC, SDHD, SUCLG1, SUCLG2

Gene list: PMC5850959 F6
Study: PMC5850959
